# cardiolipin biosynthesis

Organism: Homo sapiens
Source: Biocyc, Enrichment Map gene sets

Genes (3):
- CRLS1 (cardiolipin synthase 1)
- PGS1 (phosphatidylglycerophosphate synthase 1)
- PTPMT1 (protein tyrosine phosphatase mitochondrial 1)

Identifier: PWY-5269
